microRNA set: seed germination (GO:0009845)
Species: Arabidopsis thaliana
Database: miEAA, GO Annotations indirect mature

microRNAs (1):
- ath-miR400
